# Myelinating-oligodendrocyte-based, Olfactory bulb

Organism: Mus musculus
Source: singleCellBase
Tissue: Olfactory bulb

Markers, PMID 30517858 (1):
- Mag (myelin-associated glycoprotein)

Papers: Single-Cell RNA-Seq of Mouse Olfactory Bulb Reveals Cellular Heterogeneity and Activity-Dependent Molecular Census of Adult-Born Neurons
